# autosomal recessive spinocerebellar ataxia 34

Organism: Xenopus laevis
Source: Alliance of Genome Resources disease annotations
Evidence codes: IEA electronic annotation

An autosomal recessive cerebellar ataxia that has material basis in homozygous mutation in the CA8 gene on chromosome 8q12.1.

Associated genes (2):
- ca8.L (carbonic anhydrase VIII L homeolog): implicated via orthology, IEA based on CA8 (Hsa)
- ca8.S (carbonic anhydrase VIII S homeolog): implicated via orthology, IEA based on CA8 (Hsa)

Identifier: DOID:0070558
Synonyms: CAMRQ3; CAMRQ syndrome 3; cerebellar ataxia and mental retardation with or without quadrupedal locomotion 3; cerebellar ataxia, impaired intellectual development, and dysequilibrium syndrome 3; CEREBELLAR ATAXIA, INTELLECTUAL DISABILITY, AND DYSEQUILIBRIUM SYNDROME 3; cerebellar ataxia, mental retardation, and disequilibrium syndrome 3
Parent terms: is a autosomal recessive cerebellar ataxia; is a cerebellar ataxia, impaired intellectual development, and dysequilibrium syndrome
